GO term: negative regulation of fibroblast growth factor receptor signaling pathway
Species: Macaca mulatta
Database: Gene Ontology annotations
Description: Any process that stops, prevents, or reduces the frequency, rate or extent of fibroblast growth factor receptor signaling pathway activity.
Identifier: GO:0040037
Synonyms: down regulation of fibroblast growth factor receptor signaling pathway; down-regulation of fibroblast growth factor receptor signaling pathway; downregulation of fibroblast growth factor receptor signaling pathway; negative regulation of FGF receptor signaling pathway; negative regulation of FGF receptor signalling pathway; negative regulation of FGFR signaling pathway
Parent terms: is a negative regulation of signal transduction; is a regulation of fibroblast growth factor receptor signaling pathway; is a negative regulation of cellular response to growth factor stimulus
Regulates: negatively regulates fibroblast growth factor receptor signaling pathway
Aspect: biological process
Evidence codes: IBA biological aspect of ancestor; IEA electronic annotation; ISS sequence or structural similarity

Genes annotated directly (6):
- SPRY1 (sprouty RTK signaling antagonist 1): involved in, IEA; IBA
- SULF2 (sulfatase 2): involved in, IEA; IBA
- GPC1 (glypican 1): involved in, IBA; IEA
- CREB3L1 (cAMP responsive element binding protein 3 like 1): involved in, IEA
- THBS1 (thrombospondin 1): involved in, IEA
- SULF1 (sulfatase 1): involved in, ISS; IEA; IBA

Genes annotated directly: involved in, IBA (4):
SHISA2 SPRY3 SPRY2 SPRY4
